disordered domain specific binding
Bos taurus, Gene Ontology annotations

Binding to a disordered domain of a protein.

Identifier: GO:0097718
Parent terms: is a protein domain specific binding
Aspect: molecular function
Evidence codes: IEA electronic annotation; IPI physical interaction

Genes annotated directly (7):
- TPM1 (tropomyosin 1): enables, IPI with UniProtKB:Q9DEA6 PMID:11423419
- HSPA1A (heat shock protein family A (Hsp70) member 1A): enables, IPI with MSR1 PMID:11785981
- LAP3 (leucine aminopeptidase 3): enables, IPI with MSR1 PMID:11785981
- HSP90AA1 (heat shock protein 90 alpha family class A member 1): enables, IPI with MSR1 PMID:11785981
- CLTC (clathrin heavy chain): enables, IPI with DNAJC6 PMID:12732633
- FN1 (fibronectin 1): enables, IPI with UniProtKB:Q06556 PMID:8576127
- GAPDH (glyceraldehyde-3-phosphate dehydrogenase): enables, IPI with MSR1 PMID:11785981; IEA

Genes annotated directly: enables, IEA (7):
- RRM1 (ribonucleotide reductase catalytic subunit M1)
- NCOA3 (nuclear receptor coactivator 3)
- SMAD2 (SMAD family member 2)
- RB1 (RB transcriptional corepressor 1)
- MDM2 (MDM2 proto-oncogene)
- AP2A2 (adaptor related protein complex 2 subunit alpha 2)
- FYN (FYN proto-oncogene, Src family tyrosine kinase)
